Organism: Homo sapiens
Source: Enrichr library BioPlex 2017
Set type: proteins that physically interact with the named protein or belong to its complex
Resource: http://bioplex.hms.harvard.edu/

Genes (11):
- PRICKLE3 (prickle planar cell polarity protein 3)
- ISG20 (interferon stimulated exonuclease gene 20)
- NUFIP1 (nuclear FMR1 interacting protein 1)
- DGUOK (deoxyguanosine kinase)
- ARMC1 (armadillo repeat containing 1)
- DDAH2 (DDAH family member 2, ADMA-independent)
- EIF3I (eukaryotic translation initiation factor 3 subunit I)
- EPB41L2 (erythrocyte membrane protein band 4.1 like 2)
- HAX1 (HCLS1 associated protein X-1)
- MISP (mitotic spindle positioning)
- DNAAF2 (dynein axonemal assembly factor 2)

Gene set: EPB41L1
